Organism: Homo sapiens
Source: Enrichr library Virus-Host PPI P-HIPSTer 2020
Set type: human proteins that interact, or are predicted to interact, with a virus or viral protein
Resource: http://phipster.org/

Genes (26):
- STAT1 (signal transducer and activator of transcription 1)
- CD8A (CD8 subunit alpha)
- ELAVL1 (ELAV like RNA binding protein 1)
- YWHAQ (tyrosine 3-monooxygenase/tryptophan 5-monooxygenase activation protein theta)
- YWHAG (tyrosine 3-monooxygenase/tryptophan 5-monooxygenase activation protein gamma)
- ESR1 (estrogen receptor 1)
- VCP (valosin containing protein)
- YWHAH (tyrosine 3-monooxygenase/tryptophan 5-monooxygenase activation protein eta)
- STAT3 (signal transducer and activator of transcription 3)
- TERF1 (telomeric repeat binding factor 1)
- YWHAZ (tyrosine 3-monooxygenase/tryptophan 5-monooxygenase activation protein zeta)
- GRB2 (growth factor receptor bound protein 2)
- TK1 (thymidine kinase 1)
- TERF2 (telomeric repeat binding factor 2)
- VCAM1 (vascular cell adhesion molecule 1)
- MDM2 (MDM2 proto-oncogene)
- YWHAB (tyrosine 3-monooxygenase/tryptophan 5-monooxygenase activation protein beta)
- SFN (stratifin)
- BRCA1 (BRCA1 DNA repair associated)
- YWHAE (tyrosine 3-monooxygenase/tryptophan 5-monooxygenase activation protein epsilon)
- CTNNB1 (catenin beta 1)
- SRC (SRC proto-oncogene, non-receptor tyrosine kinase)
- NPM1 (nucleophosmin 1)
- ATM (ATM serine/threonine kinase)
- SQSTM1 (sequestosome 1)
- TAP2 (transporter 2, ATP binding cassette subfamily B member)

Gene set: Alphapapillomavirus 4 E1 (gene: E1)
